Organism: Homo sapiens
Source: miEAA, GO Annotations indirect mature

microRNAs (56):
hsa-miR-1182, hsa-miR-1184, hsa-miR-1304-3p, hsa-miR-1343-3p, hsa-miR-150-5p, hsa-miR-183-3p, hsa-miR-186-5p, hsa-miR-193a-5p, hsa-miR-194-3p, hsa-miR-205-5p, hsa-miR-215-3p, hsa-miR-218-5p, hsa-miR-2681-3p, hsa-miR-30b-5p, hsa-miR-3120-5p, hsa-miR-3133, hsa-miR-3182, hsa-miR-3614-3p, hsa-miR-3646, hsa-miR-378g, hsa-miR-4418, hsa-miR-4437, hsa-miR-4452, hsa-miR-4495, hsa-miR-4511,
hsa-miR-4524b-3p, hsa-miR-4652-3p, hsa-miR-4659a-3p, hsa-miR-4659b-3p, hsa-miR-4674, hsa-miR-4698, hsa-miR-4714-3p, hsa-miR-4743-3p, hsa-miR-4764-3p, hsa-miR-4778-3p, hsa-miR-4793-5p, hsa-miR-509-3-5p, hsa-miR-509-5p, hsa-miR-5193, hsa-miR-5196-3p, hsa-miR-5693, hsa-miR-6074, hsa-miR-660-3p, hsa-miR-6740-3p, hsa-miR-6742-3p, hsa-miR-6773-3p, hsa-miR-6783-3p, hsa-miR-6852-5p, hsa-miR-6888-3p, hsa-miR-6890-3p,
hsa-miR-7156-3p, hsa-miR-8063, hsa-miR-877-3p, hsa-miR-92a-3p, hsa-miR-939-3p, hsa-miR-944

microRNA set: transcription factor TFIIIB complex (GO:0000126)
